AC100791.1
Homo sapiens, miEAA, NPInter mature

microRNAs (19):
- hsa-miR-29b-2-5p
- hsa-miR-665
- hsa-miR-3064-3p
- hsa-miR-532-3p
- hsa-miR-223-3p
- hsa-miR-708-3p
- hsa-miR-543
- hsa-miR-3139
- hsa-miR-142-3p
- hsa-miR-874-3p
- hsa-miR-330-3p
- hsa-miR-181b-3p
- hsa-miR-28-3p
- hsa-miR-326
- hsa-miR-29a-5p
- hsa-miR-5590-3p
- hsa-miR-149-3p
- hsa-miR-1249-3p
- hsa-miR-6504-3p
